Organism: Mus musculus
Source: MSigDB 2026.2.Mm, GO biological process

Members (5):
Slc12a1 Rhbg Slc9a4 Rhcg Slc12a2

Gene list: GOBP_TRANSEPITHELIAL_AMMONIUM_TRANSPORT
transepithelial ammonium transport
Exact source: GO:0070634
